Organism: Macaca mulatta
Source: Gene Ontology annotations
Aspect: biological process
Evidence codes: IEA electronic annotation

Genes annotated directly (1):
- CALM3 (calmodulin 3): involved in, IEA

Further genes annotated to more specific terms (16):
- CACNA1C (calcium voltage-gated channel subunit alpha1 C)
- HCN4 (hyperpolarization activated cyclic nucleotide gated potassium channel 4)
- DSG2 (desmoglein 2)
- TRPM4 (transient receptor potential cation channel subfamily M member 4)
- PKP2 (plakophilin 2)
- GJA5 (gap junction protein alpha 5)
- RANGRF (RAN guanine nucleotide release factor)
- DSC2 (desmocollin 2)
- CAV3 (caveolin 3)
- DLG1 (discs large MAGUK scaffold protein 1)
- CTNNA3 (catenin alpha 3)
- AKAP9 (A-kinase anchoring protein 9)
- RYR2 (ryanodine receptor 2)
- ANK2 (ankyrin 2)
- JUP (junction plakoglobin)
- DSP (desmoplakin)

GO term: regulation of cardiac muscle cell action potential
Any process that modulates the frequency, rate or extent of action potential creation, propagation or termination in a cardiac muscle cell. This typically occurs via modulation of the activity or expression of voltage-gated ion channels.
Identifier: GO:0098901
Parent terms: is a regulation of action potential
Regulates: regulates cardiac muscle cell action potential
Child terms with annotated genes: regulation of AV node cell action potential (2); regulation of bundle of His cell action potential (2); regulation of Purkinje myocyte action potential (1); regulation of SA node cell action potential (2); regulation of cardiac muscle cell action potential involved in regulation of contraction (4); regulation of atrial cardiac muscle cell action potential (3); regulation of ventricular cardiac muscle cell action potential (10)
